Relations of Homo sapiens SNRPEP2 in curated interaction databases, through Pathway Commons

SNRPEP2 interacts with EWSR1 (BioGRID) [PMID 24999758]; MEPCE (BioGRID) [PMID 17643375]; PLEKHA4 (BioGRID) [PMID 31091453].